Organism: Caenorhabditis elegans
Source: Gene Ontology annotations
Aspect: biological process
Evidence codes: IGI genetic interaction; IMP mutant phenotype

Genes annotated directly (3):
- mksr-1 (B9 domain-containing protein 1): involved in, IGI with nphp-4 PMID:18337471
- mksr-2 (B9 domain-containing protein 2): involved in, IGI with nphp-4 PMID:18337471
- nphp-4 (uncharacterized protein): involved in, IMP PMID:18337471

GO term: larval foraging behavior
The movement of a larva through a feeding substrate whilst feeding on food.
Identifier: GO:0035177
Synonyms: larval foraging behaviour
Parent terms: is a larval behavior; is a foraging behavior
